negative regulation of protein K63-linked ubiquitination (GO:1900045)
Homo sapiens, miEAA, GO Annotations indirect mature

microRNAs (31):
- hsa-miR-1228-3p
- hsa-miR-1247-3p
- hsa-miR-1281
- hsa-miR-132-3p
- hsa-miR-150-5p
- hsa-miR-15a-5p
- hsa-miR-16-5p
- hsa-miR-186-3p
- hsa-miR-25-5p
- hsa-miR-335-5p
- hsa-miR-374b-3p
- hsa-miR-421
- hsa-miR-4327
- hsa-miR-4468
- hsa-miR-455-3p
- hsa-miR-4698
- hsa-miR-4731-5p
- hsa-miR-4756-3p
- hsa-miR-4800-3p
- hsa-miR-5089-5p
- hsa-miR-552-3p
- hsa-miR-5589-5p
- hsa-miR-5682
- hsa-miR-585-5p
- hsa-miR-619-5p
- hsa-miR-6499-3p
- hsa-miR-6504-3p
- hsa-miR-6506-5p
- hsa-miR-6516-5p
- hsa-miR-6778-3p
- hsa-miR-7151-3p
